Organism: Rattus norvegicus
Source: miEAA, GO Annotations indirect mature

microRNAs (4):
- rno-miR-21-3p
- rno-miR-195-5p
- rno-miR-433-3p
- rno-miR-199a-5p

microRNA set: regulation of signaling receptor activity (GO:0010469)
